Gene list: Congenital herpes simplex
Species: Homo sapiens
Database: Enrichr library Rare Diseases AutoRIF ARCHS4 Predictions
Set type: genes associated with a disease
Resource: https://amp.pharm.mssm.edu/geneshot/

Genes (200):
STX11, CEBPB, HELZ2, SMAP2, IRF5, LAMP1, LILRB2, NFKBIE, MYO1F, NUCB1, GMIP, USF2, IL10RA, MPEG1, SLC16A3, HLA-C, TNIP1, AP5B1, CTSD, STXBP2, ISY1-RAB43, GRB2, ARHGAP30, PLCB2, NFKB2,
ARHGAP4, GNAI2, ELL, STAT6, C2, MGAT1, PPP1R18, GAA, ICAM1, SECTM1, PIK3AP1, ABCD1, TNFRSF14, TNFRSF1B, UNC93B1, AMDHD2, C5AR1, LILRB1, DHX58, OGFR, MOGS, TCIRG1, AMPD3, TNFAIP2, FBRS,
TYROBP, SIRPA, STK40, THEMIS2, RELB, NADK, VAV1, CCR1, BCL3, NCF1B, EHD1, ARHGEF11, ANXA11, SDF4, HCLS1, IGF2R, NINJ1, TYMP, TLR8, PPM1M, VSIR, GPSM3, MYO9B, TAP1, CTSZ,
PIM3, ADORA2A, EHBP1L1, FMNL1, MAPKAPK2, ARAP1, MYO1G, PLEKHO1, SIGLEC1, ITGAX, ATXN7L3, PLEKHO2, SQOR, ACSL1, DENND4B, CD68, MAN2B1, SPHK1, LRRC25, DNM2, IL17RA, SLC15A3, LGALS9, APOBR, SLC2A6,
RNF19B, PNPLA6, CD14, FCGRT, HLA-E, ADA2, LSP1, IFI30, ANAPC2, CCR5, GAK, TRIM25, GRK2, CYTH1, AOAH, RAPGEF1, NPL, VASP, IL6R, NBEAL2, CTDSP1, FURIN, RPS6KA1, SLC43A2, CYTH4,
PARP10, CYBA, EFHD2, LILRB4, TYK2, UPF1, PFKFB3, ZNF710, OSCAR, PLEKHM2, GRINA, ZC3H12A, NCF1, TICAM1, NFKB1, LAPTM5, HK3, LITAF, GRAMD1A, SPI1, ELF4, PILRA, WDR81, NCF2, NFAM1,
AQP9, TMEM127, PSAP, NOD2, RAB35, CHST15, RHOG, ARHGAP27, PPP6R1, SUN2, RARA, SH3BP1, SIGLEC9, NCF1C, EMILIN2, SEPTIN9, LYN, CSF2RB, CSK, RXRA, CLCN7, TRAPPC14, CXCL16, LILRB3, TLR2,
HCK, MAP2K3, TGFB1, CHMP4B, ARHGAP45, PRKCD, AP5Z1, RIN3, LILRA6, ARRB2, SBNO2, RAB5C, MAP3K11, ARHGEF2, WAS, TOM1, GRN, ZDHHC18, CYP27A1, PIK3R5, IFNGR2, ADGRE2, TRAF1, ADAM8, CTSS
